exocytosis (GO:0006887)
Drosophila melanogaster, FlyEnrichr library GO Biological Process GeneRIF

Set type: genes linked to the term through PubMed papers that mention both

Genes (13):
- Cdk1 (Cyclin-dependent kinase 1)
- cpx (complexin)
- foxo (forkhead box, sub-group O)
- gzl (godzilla E3 ubiquitin protein ligase)
- Nlg1 (Neuroligin 1)
- p115 (p115)
- Rab8 (Rab8)
- stac (staccato)
- Syb (Synaptobrevin)
- Syt1 (Synaptotagmin 1)
- Syt4 (Synaptotagmin 4)
- Syx4 (Syntaxin 4)
- Thor (thor)
